Organism: Homo sapiens
Source: ChEA3 tissue library, innate immunity
Content: genes co-expressed with the factor in samples of this tissue

Co-expressed genes (300):
CYP2F2P, TAF9BP1, RPL18P10, RP11-1079J22.1, GPR52, RP5-1021I20.4, RP11-631M21.7, CRYZP1, NDUFA3P1, RP11-8P13.1, NDUFAF4P4, RP3-405J10.5, H4C10P, AC008264.4, AC068724.1, FAM170A, RP11-972P1.8, AC066692.3, ALG1L3P, CTC-457E21.4, RP11-795A2.3, AIFM1P1, RP11-795A2.2, KB-1205A7.1, RP4-800O15.3,
AC004941.5, RP5-1106H14.1, MYRFL, MYBPC1, RP1-131F15.2, RP11-177A2.5, RP11-293B20.2, CTD-2017C7.3, MAGEA9B, WNT4, RP11-330C7.3, TERF1P5, RP11-176H8.3, RPL7P25, SLC25A15P5, RP11-114F3.5, SFTPA2, YWHAEP7, RP11-39E3.4, FAM32BP, LRIT2, CH507-152C13.4, RP11-382B18.3, GREP1, FMO6P,
PDCD5P2, KCNK12, HMGB3P22, RP11-578F21.1, UPF3AP3, CTB-102L5.4, B3GALNT1P1, DPY19L1P2, RP11-10K17.3, OR7E97P, AL355480.4, AC004076.7, HARBI1, CYP4F62P, EXTL1, CYP4F60P, RP11-193H5.2, RP3-415N12.1, LEAP2, GAPDHP62, MRPL30P1, HNRNPA1P64, RPL17P22, RP11-259P15.1, AC016894.1,
RP11-1415C14.3, SPINK2, UPK3BP1, RPL9P30, RPL29P33, AC007881.4, AC133965.1, TTLL6, RP11-298A10.1, PHB1P19, CLNK, RP11-151F5.2, RP11-124D2.7, RPL7P26, AMD1P3, SHCBP1L, ST7, METTL25, CYP4F32P, MARCHF10, APOF, RP11-266L9.1, ZNF485, GLE1, TPI1P3,
ZSCAN4, NPIPB8, PRSS8, ORC3, PAX4, BIN2P1, XAGE5, NPM1P23, XXBAC-BCX105D18.9, RP3-348I23.3, LGR6, IQCB2P, FAM227B, C17orf100, ELF5, COG2, ANKRD20A4P, SFXN4, HIF3A, ELOCP19, TRMT2B, AC023491.2, APOH, PFN1P8, XDH,
SNAP47, DCLRE1C, RP11-397E7.1, ACTR3C, FANCM, ARGFX, ATP5MFP6, AC002400.1, CTSE, FAM241B, LDHBP1, TTC3P1, ZNF681, TAS2R64P, DBR1, TPTEP1, STPG4, ITFG2, ACTG1P23, ZC3HAV1L, MTERF1, GTF3C2, ANKRD34C, RP11-77K12.7, GNL3L,
RP11-114H23.3, C6orf163, MYADML, CYP2W1, GPN1, RP11-454F8.2, JKAMP, PIGH, GPR31, APOBEC3G, KATNA1, ZNF563, AASDH, IMPG2, DUS4L, KCNJ16, DCTD, CXCR3, HYAL4, P2RY14, RPS19P3, RP4-778K6.1, RP11-124L9.1, AC009237.8, TBCCD1,
NPM1P24, BNIPL, DND1, RAD51B, STRA6, PBOV1, ZNF468, RPL10P14, ZBED2, VPS45, NOA1, FAM86EP, AC004453.8, HIF1AN, ALG1L2, KATNBL1P1, IAPP, TSACC, CLDN19, HTATSF1P2, VCF1, RPL29P14, MISP, PMP2, WDR55,
NKPD1, RFESD, SLC7A9, PRR4, RP3-467N11.2, TGDS, AC016734.2, CCDC91, MRPL53P1, RP11-492D6.3, RP11-203I2.2, DLAT, AMIGO3, ZDHHC13, AGBL2, SLC36A3, RP11-317N8.4, TMEM101, ZNF700, MESP2, CCDC142, GSKIP, IVD, CLEC9A, RPAP1,
RPL23AP53, HAT1, RASSF9, ZNF573, RP1-292B18.1, NUCLEOLINP1, RP11-941H19.1, C9orf85, PIAS1, ZNF718, PSMD6, ZSCAN2, FAM153A, FAR2P3, MAP3K15, TMPRSS7, SLC29A2, EEFSEC, SPDYE21, ATP13A5, AAGAB, VTI1A, YARS1, TRDN, TES,
PIK3C2G, AC104451.2, PRUNE1, GOT2P3, BTNL9, AL513412.1, GALT, PLEKHM3, OVCH2, TMOD4, SMIM18, MCM5, RPSAP10, LMNTD1, CRTAM, PMS2P9, RP11-99A14.1, AOC4P, RP11-618P13.1, OAT, ZNF141, XXBAC-BPG181B23.6, CTD-3006G17.2, CTD-2331H12.8, TIMM23B,
ODCP, RP5-1099D15.1, TAF11, TRAJ37, NPM1P37, TLR10, NRBF2P5, CCDC66, GOT2P2, TRAT1, FSAF1, CDK4P1, AC073072.1, TRAV26-2, FAM86KP, AC007790.4, NDUFA3P2, GS1-259H13.7, PAH, NPM1P19, RPS26P8, TRAV34, RP11-777B9.4, SLC25A39P2, SNRPCP19

Transcription factor: ZNF816 (zinc finger protein 816)
